Organism: Candida albicans SC5314
Source: Gene Ontology annotations
Aspect: biological process
Evidence codes: IBA biological aspect of ancestor

Genes annotated directly (2):
- RER2 (ditrans,polycis-polyprenyl diphosphate synthase): involved in, IBA
- SRT1 (ditrans,polycis-polyprenyl diphosphate synthase): involved in, IBA

Further genes annotated to more specific terms (2):
- DPP3 (bifunctional diacylglycerol diphosphate phosphatase/phosphatidate phosphatase)
- CWH8 (Cwh8p)

GO term: polyprenol biosynthetic process
The chemical reactions and pathways resulting in the formation of polyprenols, prenols with more than 4 isoprenoid residues, which may be all-trans, or a mixture of cis and trans.
Identifier: GO:0016094
Synonyms: polyprenol anabolism; polyprenol biosynthesis; polyprenol formation; polyprenol synthesis
Parent terms: is a isoprenoid biosynthetic process; is a polyprenol metabolic process; is a alcohol biosynthetic process
Child terms with annotated genes: farnesol biosynthetic process (2)
